positive regulation of chemokine (C-C motif) ligand 1 production
Mus musculus, Gene Ontology annotations

Any process that activates or increases the frequency, rate, or extent of production of chemokine (C-C motif) ligand 1.

Identifier: GO:0071654
Synonyms: positive regulation of CCL1 production; positive regulation of T cell activation 3 production; positive regulation of TCA-3 production
Parent terms: is a positive regulation of chemokine production; is a regulation of chemokine (C-C motif) ligand 1 production
Regulates: positively regulates chemokine (C-C motif) ligand 1 production
Aspect: biological process
Evidence codes: ISO sequence orthology

Genes annotated directly (1):
- Tslp (thymic stromal lymphopoietin): involved in, ISO
